# interleukin-17-mediated signaling pathway

Organism: Rattus norvegicus
Source: Gene Ontology annotations
Aspect: biological process
Evidence codes: IBA biological aspect of ancestor; IEA electronic annotation; ISO sequence orthology

The series of molecular signals initiated by interleukin-17 binding to its receptor on the surface of a target cell, and ending with the regulation of a downstream cellular process, e.g. transcription.

Genes annotated directly (4):
- Il17re (interleukin 17 receptor E): involved in, IBA
- Il17rd (interleukin 17 receptor D): involved in, IBA
- Il17ra (interleukin 17 receptor A): involved in, IBA; IEA; ISO
- Il17rc (interleukin 17 receptor C): involved in, IBA

Genes annotated directly: involved in, ISO (4):
Ikbke, Il17a, Srsf1, Traf6

Genes annotated directly: involved in, IEA; ISO (6):
Traf2, Traf5, Il17f, Usp25, Traf3ip2, Notch1

Identifier: GO:0097400
Synonyms: IL-17-mediated signaling pathway; IL-17-mediated signalling pathway; interleukin-17-mediated signalling pathway
Parent terms: is a cytokine-mediated signaling pathway; part of cellular response to interleukin-17
